microRNA set: macrophage apoptotic process (GO:0071888)
Species: Homo sapiens
Database: miEAA, GO Annotations indirect mature

microRNAs (17):
hsa-miR-4732-3p, hsa-miR-20a-5p, hsa-miR-106b-5p, hsa-miR-519d-3p, hsa-miR-17-5p, hsa-miR-6732-3p, hsa-miR-30c-5p, hsa-miR-30a-5p, hsa-miR-20b-5p, hsa-miR-30d-5p, hsa-miR-6515-3p, hsa-miR-30e-5p, hsa-miR-3926, hsa-miR-1236-3p, hsa-miR-30b-5p, hsa-miR-93-5p, hsa-miR-548s
